Organism: Mus musculus
Source: miEAA, GO Annotations indirect mature

microRNAs (5):
- mmu-miR-1960
- mmu-miR-1971
- mmu-miR-1981-5p
- mmu-miR-3110-5p
- mmu-miR-5125

microRNA set: meiotic DNA double-strand break formation (GO:0042138)
